Organism: Homo sapiens
Source: miEAA, GO Annotations indirect mature

microRNAs (85):
hsa-miR-520a-5p, hsa-miR-6835-5p, hsa-miR-6780b-5p, hsa-miR-6814-5p, hsa-miR-4755-3p, hsa-miR-4717-5p, hsa-miR-6077, hsa-miR-185-5p, hsa-miR-3150b-3p, hsa-miR-5704, hsa-miR-3153, hsa-miR-4725-3p, hsa-miR-7112-3p, hsa-miR-6734-5p, hsa-miR-765, hsa-miR-3919, hsa-miR-4283, hsa-miR-485-5p, hsa-miR-525-5p, hsa-miR-3675-5p, hsa-miR-93-3p, hsa-miR-1233-3p, hsa-miR-6751-5p, hsa-miR-6739-5p, hsa-miR-6884-5p,
hsa-miR-92a-2-5p, hsa-miR-4450, hsa-miR-3164, hsa-miR-6746-5p, hsa-miR-5006-5p, hsa-miR-6820-3p, hsa-miR-3173-3p, hsa-miR-28-5p, hsa-miR-6810-5p, hsa-miR-4311, hsa-miR-4472, hsa-miR-3150a-3p, hsa-miR-491-5p, hsa-miR-4306, hsa-miR-6771-5p, hsa-miR-4489, hsa-miR-219a-1-3p, hsa-miR-185-3p, hsa-miR-1225-3p, hsa-miR-6891-5p, hsa-miR-6733-5p, hsa-miR-6842-5p, hsa-miR-6763-5p, hsa-miR-6803-5p, hsa-miR-708-3p,
hsa-miR-450a-2-3p, hsa-miR-4784, hsa-miR-4779, hsa-miR-6751-3p, hsa-miR-7110-5p, hsa-miR-6756-5p, hsa-miR-4447, hsa-miR-186-5p, hsa-miR-7106-5p, hsa-miR-3943, hsa-miR-4711-5p, hsa-miR-7-5p, hsa-miR-4756-3p, hsa-miR-5586-3p, hsa-miR-6834-5p, hsa-miR-1199-5p, hsa-miR-1236-5p, hsa-miR-3189-3p, hsa-miR-3651, hsa-miR-1295a, hsa-miR-4663, hsa-miR-7704, hsa-miR-1226-5p, hsa-miR-6857-5p, hsa-miR-4662a-5p,
hsa-miR-15a-3p, hsa-miR-6882-3p, hsa-miR-6752-5p, hsa-miR-4271, hsa-miR-4693-3p, hsa-miR-4644, hsa-miR-2110, hsa-miR-6766-5p, hsa-miR-484, hsa-miR-6804-5p

microRNA set: COPII receptor activity (GO:0097020)
